# KLF11 (KLF transcription factor 11)

Organism: Homo sapiens
Source: ChEA3 tissue library, heart
Content: genes co-expressed with the factor in samples of this tissue

Co-expressed genes (300):
NUDT19, PER1, TXNIP, HYAL1, EPS15L1, GAB2, PKN1, DHODH, MRPS23, TMEM150C, CMKLR1, SMAP2, ATP5PD, TMEM116, NDUFV1, SS18L1, TRPV1, NAAA, THEM4, ZBTB40, PHYHD1, HECA, ZBTB18, PTGES3L, USP19,
RRP8, FNTA, TTC19, PGAP4, FGL2, PLD6, CD40, SUN1, SLA, TAF8, PPP6C, PGS1, TINF2, MRM3, PSMD12, GARRE1, MARCHF8, ZMAT1, SLCO2B1, COQ7, PTGR3, ADGRG1, ABCA8, TSR3, TEK,
ADPRHL1, DPF2, CZIB, FOXRED1, LRSAM1, CYTH4, ADARB1, CPT1B, MANSC1, MYO7A, PHC2, HADHA, TMEM100, SORT1, S1PR1, CASP10, NFU1, MRPL44, GOLGA8N, MMRN2, GFM2, C16orf89, SMCR8, AMIGO1, ALDH2,
WIPF1, GIMAP2, DUSP3, BRPF1, NFE2L1, HK3, FAM177A1, NTMT1, COX10, PHF2, MRI1, TRAPPC12, TRAK1, ZNF687, MRPL48, NRDE2, RPRD1B, CXCL16, KIAA0232, DUSP22, PLPP3, HIF1AN, ST7L, BAG1, MPHOSPH8,
VTI1B, ALPK3, USP54, NABP2, PROSER3, THAP5, SGK3, MFN2, BRD1, RFLNB, HERPUD2, RP11-80H18.3, DNM2, SLC52A3, INIP, ZNF677, KHDC4, SLC51A, ENGASE, TRIM66, ARMH3, ESAM, P2RX3, EGLN1, CC2D1A,
DELE1, ACAA2, SDHA, ZNF585A, CES2, ISCA1, PGM5, NFKBIB, ALDH6A1, EMC4, C1orf216, MAN2C1, KANK2, PMP22, TMEM127, UBE2D4, TRPT1, GPN2, CYTH1, RNF157, ADPRH, HADHB, SLC41A3, FBXW4, NQO2,
KLC4, GALK2, SGCG, UBA5, DCAF16, ILRUN, ATXN7, BMP8B, HSPB8, RPS6KA5, FPR1, ANKMY1, SLC38A11, CBX4, FOXJ2, PSTPIP1, CNBP, DCAF5, AP1G1, TREM1, EZH1, SANBR, LDAF1, RILPL1, SLC25A10,
CHKB-CPT1B, SQOR, EEFSEC, PKD1L2, CBX7, WIPI1, MS4A4E, IL1R2, ZNF83, CYCS, SOX13, PLPBP, C1orf115, ACSS2, TSNAX, ACSL1, NTRK3, MAGIX, TM2D3, GFOD1, EFHD1, MEF2D, THRA, RAB5IF, CEP63,
SDHD, DENND4B, TATDN3, FOXO4, CRY2, RBL2, AMDHD1, GAS7, ATP6V1E1, MPZL3, ARHGAP27, C1orf21, BCL7B, CKM, EPN2, TOB2, GLE1, CIPC, DIPK2B, BTN3A1, EIF2B5, MROH8, AP003068.18, RDH13, POC1B,
PPTC7, KLF15, FCGR3B, TAOK2, AP3S2, ACO2, SRL, FAM241A, MUC20P1, FAM107A, SLC20A2, RELB, ECH1, TMEM164, IQSEC1, CDO1, THADA, WASH6P, ACSS1, CHCHD4, SLIRP, RAB6B, SDR42E1, SLC25A4, AKAP1,
SIPA1L3, AQP1, C12orf76, GUCD1, CASP8, RBMXL1, MZB1, RNASE10, CNBD2, PARM1, SLC22A5, GOT2, ERICH1, SLC23A2, ZSWIM1, BCL2L13, DEF6, RP11-386I23.1, TGFA, MED9, EIF4E3, RANBP3, CIROZ, CDC42EP4, MYH14,
TRIM54, BSG, TYW5, MSRB1, FBXO42, SLC9A4, USP2, CCDC125, TRIQK, LAX1, PCDHGC3, USPL1, PRDM7, KDM1B, PARVB, ATPAF1, ACER3, TBC1D8, RP11-526A4.1, ANKH, NFATC2IP, CFAP46, ANAPC16, SLC27A5, GSDMA
